# Tonsil-L2-class Switch MBC

Organism: Homo sapiens
Source: Enrichr library Azimuth 2023
Set type: marker genes of a cell type
Resource: https://azimuth.hubmapconsortium.org/

Genes (9):
- LINC02768 (long independently transcribed non-coding RNA 2768)
- LINC01273 (long independently transcribed non-coding RNA 1273)
- SLC5A12 (solute carrier family 5 member 12)
- PIWIL3 (piwi like RNA-mediated gene silencing 3)
- FBXO36-IT1 (FBXO36 intronic transcript 1)
- KLK15 (kallikrein related peptidase 15)
- L34079.3
- AMPD1 (adenosine monophosphate deaminase 1)
- OR1Q1 (olfactory receptor family 1 subfamily Q member 1)
